ARHGAP27 (Homo sapiens): relations recorded in curated interaction databases

ARHGAP27 interacts with ACTB (BioGRID) [PMID 35271311]; ACTG1 (BioGRID) [PMID 35271311]; CDC42 (BioGRID) [PMID 15147912]; CFTR (BioGRID) [PMID 17110338]; DCAF8 (BioGRID) [PMID 26496610]; DNAJB1 (BioGRID) [PMID 26496610]; DSP (BioGRID) [PMID 26496610]; EPS8L1 (BioGRID) [PMID 33961781]; HAUS5 (BioGRID) [PMID 26496610]; HMGN2 (IntAct/BioGRID) [PMID 30021884]; LMNB1 (BioGRID) [PMID 26496610]; LMNB2 (BioGRID) [PMID 26496610]; MTHFD2 (BioGRID) [PMID 26496610]; PRKN (BioGRID) [PMID 35256949]; RAC1 (BioGRID) [PMID 15147912]; SH3KBP1 (BioGRID/HPRD) [PMID 15147912]; TRIM25 (BioGRID) [PMID 29117863].